Gene list: 17660535-TableS4a (part 2 of 2)
Species: Homo sapiens
Database: Harmonizome dataset GeneSigDB Published Gene Signatures
Study: PMID:17660535
Link: http://genesigdb.org/genesigdb/signaturedetail.jsp?signatureId=17660535-TableS4a
Set type: PubMedID
Association: gene-PubMedID associations by PubMedID of publication reporting gene signature
Measurement: association by data aggregation

Genes, continued:
MRPL52, MRPL53, MRPL55, MRPL58, MRPS11, MRPS14, MRPS15, MRPS16, MRPS17, MRPS18A, MRPS18B, MRPS18C, MRPS2, MRPS21, MRPS22, MRPS23, MRPS24, MRPS25, MRPS28, MRPS30, MRPS31, MRTO4, MSC, MSH6, MSI1,
MSMO1, MSN, MTA3, MTAP, MTCH2, MTDH, MTF2, MTFR1, MTFR2, MTG2, MTHFD1, MTHFD2, MTHFR, MTIF2, MTM1, MTMR10, MTMR14, MTMR2, MTMR3, MTMR4, MTMR9, MTPN, MTRES1, MTRR, MTSS1,
MTX1, MTX2, MUL1, MUS81, MVB12A, MVB12B, MXD3, MXD4, MXI1, MYADM, MYBBP1A, MYBL2, MYC, MYCBP, MYCBP2, MYCN, MYDGF, MYH14, MYL11, MYL12B, MYL6, MYL9, MYLIP, MYLK, MYNN,
MYO1B, MYO1C, MYO1H, MYO5A, MYO5B, MYO5C, MYO6, MYOF, MYOM1, MYPOP, NAA15, NAA20, NAA35, NAA38, NAB1, NAB2, NABP1, NACA, NACC2, NADK, NAE1, NAGK, NAGLU, NAMPT, NANOG,
NANS, NAP1L1, NAP1L2, NAP1L3, NAPA, NAPB, NAPG, NARF, NASP, NAT2, NAXE, NBEA, NBR1, NCAM1, NCAPD2, NCAPG, NCAPG2, NCAPH, NCAPH2, NCBP1, NCBP2, NCK2, NCOA1, NCOA4, NCOA5,
NCOR2, NDC1, NDC80, NDE1, NDFIP1, NDRG2, NDRG3, NDRG4, NDST1, NDST4, NDUFA11, NDUFA12, NDUFA13, NDUFA2, NDUFA3, NDUFA5, NDUFA7, NDUFAB1, NDUFAF4, NDUFAF5, NDUFB2, NDUFB3, NDUFB4, NDUFB5, NDUFB6,
NDUFC1, NDUFC2, NDUFS4, NDUFS5, NDUFS6, NDUFS8, NDUFV2, NECAP2, NECTIN2, NECTIN3, NECTIN4, NEDD1, NEDD4, NEDD8, NEDD9, NEFL, NEK1, NEK2, NEK6, NEK7, NEK8, NEK9, NENF, NEU1, NEU3,
NEURL1, NEUROD1, NFAT5, NFATC3, NFATC4, NFE2, NFE2L1, NFIB, NFIX, NFKB2, NFKBIA, NFKBIL1, NFKBIZ, NFS1, NFU1, NFX1, NFXL1, NFYA, NFYB, NGDN, NGLY1, NHP2, NHSL3, NICN1, NID1,
NIF3L1, NIFK, NINJ1, NIP7, NIPA2, NIPAL2, NIPBL, NIPSNAP2, NIPSNAP3B, NISCH, NIT1, NIT2, NKAIN1, NKAP, NKD1, NKIRAS1, NKTR, NLE1, NLK, NLN, NLRP6, NMD3, NME1, NME4, NME5,
NME7, NMI, NMT1, NMT2, NOC4L, NOCT, NOL11, NOL6, NOL7, NOLC1, NOP10, NOP16, NOP2, NOP56, NOP58, NOPCHAP1, NOTCH1, NOTCH2, NOTCH3, NOTCH4, NOXO1, NPAS3, NPC1, NPDC1, NPHP1,
NPLOC4, NPM1, NPM3, NPNT, NPTN, NR1D2, NR1H2, NR2C1, NR2C2, NR2C2AP, NR2F1, NR2F6, NR4A1, NR6A1, NRARP, NRAS, NRBP2, NRCAM, NREP, NRF1, NRG4, NRIP3, NRM, NRP1, NRP2,
NSA2, NSD1, NSDHL, NSFL1C, NSG1, NSMCE1, NSMCE2, NSMCE4A, NSMF, NSUN2, NSUN4, NT5C2, NT5DC2, NT5DC3, NTAN1, NTF3, NTM, NTMT1, NTN1, NTNG1, NTRK3, NUB1, NUBP1, NUBP2, NUCB1,
NUCB2, NUCKS1, NUCLEOLIN, NUDC, NUDCD1, NUDCD2, NUDT13, NUDT14, NUDT16L1, NUDT19, NUDT21, NUDT22, NUDT4, NUDT5, NUDT6, NUF2, NUFIP1, NUMB, NUP107, NUP133, NUP153, NUP155, NUP160, NUP210, NUP37,
NUP42, NUP43, NUP50, NUP54, NUP58, NUP62, NUP85, NUP93, NUP98, NUS1, NUSAP1, NVL, NXN, NXT1, OARD1, OAT, OAZ1, OBSL1, OC90, OCA2, ODC1, ODF2, ODR4, OGA, OGFR,
OGN, OGT, OLA1, OLIG1, OOSP1, OPA1, OPHN1, OPLAH, OR51B4, ORAI1, ORC1, ORC2, ORC3, ORC4, ORC5, ORC6, ORM2, ORMDL1, ORMDL2, ORMDL3, OS9, OSBP, OSBPL11, OSBPL1A, OSBPL2,
OSBPL6, OSER1, OSGEP, OSGIN2, OSMR, OST4, OSTC, OTOA, OTOF, OTOG, OTOR, OTUB1, OTUD5, OTUD6B, OTX2, OVOL2, OXCT1, OXNAD1, OXR1, OXT, P2RX3, P3H3, P3H4, PA2G4, PABPC1,
PACS1, PADI2, PAFAH1B1, PAFAH1B2, PAFAH2, PAICS, PAK1, PAK3, PALS2, PAM, PAPSS1, PAPSS2, PARD3, PARD6A, PARD6G, PARK7, PARL, PARM1, PARN, PARP1, PARP8, PARVA, PASK, PATJ, PAX8,
PAXBP1, PAXIP1, PBDC1, PBK, PBXIP1, PCBD2, PCBP1, PCBP2, PCBP4, PCCB, PCDH18, PCDH20, PCDH8, PCDHB17P, PCDHB9, PCGF2, PCGF6, PCID2, PCLAF, PCLO, PCM1, PCMT1, PCMTD1, PCMTD2, PCNA,
PCNX1, PCOLCE, PCP4, PCSK2, PCSK5, PCTP, PDCD10, PDCD4, PDCD5, PDCD6, PDCD6IP, PDCL3, PDE12, PDE4B, PDE4DIP, PDGFA, PDGFC, PDGFD, PDGFRA, PDIA6, PDK3, PDLIM1, PDLIM7, PDPK1, PDPN,
PDS5A, PDSS1, PDXDC1, PDXK, PDXP, PDZRN3, PEBP1, PEDS1, PEG3, PELI1, PENK, PEPD, PER3, PERP, PES1, PEX11A, PEX13, PEX2, PEX3, PEX6, PFDN1, PFDN5, PFKFB1, PFKL, PFKM,
PFN2, PGAM1, PGAM5, PGAP2, PGCKA1, PGD, PGF, PGGHG, PGK1, PGP, PHACTR1, PHB1, PHB2, PHC1, PHF21A, PHF5A, PHGDH, PHKB, PHLDA1, PHLDA2, PHLDB1, PHLDB2, PHLPP1, PHPT1, PHTF2,
PHYH, PHYHD1, PI4K2A, PI4K2B, PIAS1, PIAS2, PIAS3, PIAS4, PIBF1, PICK1, PIGA, PIGC, PIGF, PIGO, PIGP, PIGQ, PIGY, PIK3CG, PIK3R1, PILRB, PIM2, PIMREG, PIN1, PINK1, PINX1,
PIP4K2C, PIP4P2, PIP5K1B, PIPOX, PITPNB, PITPNC1, PITRM1, PJA1, PJA2, PKDCC, PKNOX2, PKP3, PKP4, PLA2G12A, PLA2G2D, PLA2G6, PLA2G7, PLAA, PLAAT3, PLAC8, PLAGL1, PLAT, PLBD1, PLBD2, PLCB4,
PLCD1, PLCG2, PLD1, PLD3, PLEKHA2, PLEKHA4, PLEKHA7, PLEKHB1, PLEKHG6, PLEKHO1, PLEKHO2, PLET1, PLIN2, PLIN3, PLK1, PLK2, PLK4, PLN, PLOD1, PLOD2, PLP1, PLP2, PLPP1, PLPP2, PLPPR4,
PLRG1, PLS1, PLS3, PLSCR2, PLSCR3, PLTP, PLXDC2, PLXNA3, PMEL, PMEPA1, PMM1, PMM2, PMPCA, PMS2, PNKD, PNO1, PNP, PNPLA6, PNPLA8, PNPO, PNPT1, PNRC1, POC5, POF1B, POFUT2,
POGLUT2, POLA1, POLA2, POLB, POLD1, POLD2, POLD3, POLD4, POLDIP3, POLE, POLE2, POLE4, POLG, POLG2, POLI, POLR1B, POLR1C, POLR1D, POLR1E, POLR1H, POLR1HASP, POLR2C, POLR2D, POLR2E, POLR2G,
POLR2H, POLR2I, POLR2J, POLR2K, POLR2L, POLR2M, POLR3E, POLR3G, POLR3GL, POLR3H, POLR3K, POM121, POMGNT1, POMK, POMP, POMT2, POP4, POP5, POP7, POSTN, POU2AF1, POU2F1, POU4F3, PPA1, PPARGC1A,
PPAT, PPCDC, PPCS, PPDPF, PPIB, PPIC, PPIE, PPIF, PPIG, PPIH, PPM1B, PPM1D, PPME1, PPOX, PPP1CA, PPP1CB, PPP1CC, PPP1R14B, PPP1R18, PPP1R2, PPP1R21, PPP1R3C, PPP1R7, PPP2CA, PPP2CB,
PPP2R1A, PPP2R1B, PPP2R2A, PPP2R2B, PPP2R5A, PPP2R5C, PPP3CA, PPP3CB, PPP3R1, PPP4R2, PPP5C, PPP6C, PPP6R3, PPRC1, PPT1, PPT2, PRAF2, PRC1, PRDM1, PRDM4, PRDX1, PRDX2, PRDX4, PRDX6, PRELID1,
PRELID3B, PRELP, PREP, PREPL, PRF1, PRIM1, PRIM2, PRKAG2, PRKAR1B, PRKCA, PRKCB, PRKCD, PRKCH, PRKCSH, PRKCZ, PRKD1, PRKD2, PRKDC, PRKG2, PRKX, PRMT1, PRMT2, PRMT3, PRMT7, PRNP,
PROM1, PROSER1, PROSER2, PRP4K, PRPF3, PRPF31, PRPF39, PRPF40A, PRPF40B, PRPS1, PRPSAP2, PRR12, PRR15, PRRG2, PRRT1, PRSS23, PRSS35, PRSS8, PRXL2A, PRXL2B, PSAP, PSAT1, PSEN1, PSEN2, PSIP1,
PSMA1, PSMA2, PSMA3, PSMA5, PSMA7, PSMB1, PSMB10, PSMB2, PSMB4, PSMB7, PSMC1, PSMC2, PSMC3, PSMC3IP, PSMC4, PSMC6, PSMD1, PSMD10, PSMD11, PSMD13, PSMD14, PSMD2, PSMD4, PSMD5, PSMD6,
PSMD7, PSME3, PSMF1, PSMG1, PSMG2, PSMG3, PSMG4, PSRC1, PTBP1, PTBP2, PTCD1, PTCD3, PTCH1, PTDSS1, PTDSS2, PTGDS, PTGER1, PTGER4, PTGES, PTGES3, PTGIR, PTGR1, PTGR3, PTHLH, PTK2,
PTK2B, PTMS, PTN, PTOV1, PTP4A1, PTP4A2, PTPN1, PTPN12, PTPN13, PTPN2, PTPRD, PTPRE, PTPRF, PTPRG, PTPRS, PTPRU, PTPRZ1, PTRH2, PTTG1, PTTG1IP, PUM3, PURA, PURG, PUS10, PUS3,
PVR, PWP1, PXK, PXMP2, PXMP4, PYCARD, PYCR2, PYGB, QARS, QDPR, QKI, QRICH1, QRSL1, QSOX1, QTRT1, QTRT2, R3HCC1, RAB11B, RAB12, RAB14, RAB15, RAB1A, RAB20, RAB22A, RAB25,
RAB29, RAB2A, RAB2B, RAB31, RAB33A, RAB33B, RAB38, RAB3D, RAB3GAP2, RAB43, RAB4A, RAB4B, RAB5A, RAB5IF, RAB6B, RAB8A, RAB9A, RABAC1, RABEP2, RABGAP1L, RABGEF1, RABGGTA, RABGGTB, RABIF, RABL3,
RACGAP1, RACK1, RAD1, RAD17, RAD18, RAD21, RAD23B, RAD51, RAD51AP1, RAD51C, RAD54L, RAD54L2, RAF1, RAI1, RAI14, RALB, RALGPS2, RAMP2, RAN, RANBP1, RANBP2, RANBP3, RANGAP1, RANGRF, RAP1A,
RAP1B, RAP2A, RAP2B, RAP2C, RARB, RARS1, RASA1, RASD1, RASGRF1, RASL11B, RASL12, RASSF8, RASSF9, RAVER1, RB1CC1, RBBP4, RBBP6, RBBP7, RBBP8, RBBP9, RBFOX1, RBFOX2, RBKS, RBL1, RBL2,
RBM10, RBM12, RBM14, RBM15, RBM19, RBM22, RBM25, RBM26, RBM28, RBM4B, RBM5, RBM6, RBM8A, RBMS1, RBMX, RBMX2, RBP1, RBPJL, RBPMS, RBPMS2, RBX1, RCAN2, RCAN3, RCBTB1, RCC1,
RCC2, RCL1, RCN1, RCN3, RCOR2, RCOR3, RCSD1, RDH14, RDH16, RDX, RECK, RECQL, REEP1, REEP3, REEP5, RELA, RELL1, RENBP, RERG, REST, RETREG1, RETREG2, RETSAT, REV3L, REXO2,
REXO4, RFC1, RFC3, RFC4, RFC5, RFK, RFLNB, RFTN2, RFWD3, RFX5, RGCC, RGL2, RGS19, RGS2, RGS3, RGS4, RHBDF1, RHEBL1, RHOA, RHOC, RHOD, RHOG, RHOT1, RHOU, RHPN1,
RHPN2, RIF1, RILPL2, RIMKLB, RIMS2, RIOK2, RIOK3, RIOX1, RIPK1, RIPK4, RIPOR2, RIPPLY3, RIT1, RLBP1, RLIG1, RMDN3, RMI1, RMND5B, RMP64, RNASE1, RNASEH2C, RNASEL, RNASET2, RND2, RND3,
RNF112, RNF114, RNF115, RNF123, RNF128, RNF138, RNF141, RNF145, RNF157, RNF167, RNF19A, RNF2, RNF20, RNF207, RNF220, RNF32, RNF4, RNF43, RNF6, RNF7, RNGTT, RNH1, RNMT, RNPC3, RNPEPL1,
RNPS1, ROBO1, ROMO1, ROR2, RORC, RPA1, RPA2, RPA3, RPE, RPF2, RPGRIP1, RPL10A, RPL11, RPL12, RPL13A, RPL14, RPL15, RPL17, RPL18, RPL19, RPL22L1, RPL23, RPL23A, RPL26, RPL29,
RPL31, RPL34, RPL35A, RPL37, RPL37A, RPL38, RPL6, RPL7A, RPL7L1, RPLP0, RPLP1, RPLP2, RPN1, RPN2, RPP25L, RPP30, RPP40, RPRM, RPS11, RPS15, RPS16, RPS17, RPS19, RPS20, RPS21,
RPS24, RPS25, RPS27, RPS27L, RPS29, RPS5, RPS6, RPS6KA3, RPS6KB1, RPS6KB2, RPS6KC1, RPS7, RPS8, RPUSD1, RPUSD4, RRAGA, RRAS, RRAS2, RRBP1, RRM1, RRM2, RRM2B, RRP12, RRP15, RRP1B,
RRP36, RRP8, RRS1, RSAD2, RSBN1, RSL1D1, RSPH1, RSPH9, RSPO2, RSPRY1, RTCB, RTL6, RTN1, RTN3, RTP4, RTRAF, RUNDC3A, RUSC1, RUSF1, RUVBL1, RWDD4, RXRG, S100A1, S100A10, S100A11,
S100A13, S100A5, S100A6, S100B, SACK1F, SACM1L, SAE1, SAFB2, SALL1, SALL2, SALL3, SALL4, SAMHD1, SAP18, SAP30, SAR1A, SARAF, SARNP, SARS1, SASH3, SASS6, SAT1, SAV1, SAXO6, SBDS,
SBNO1, SCAF11, SCAF4, SCAF8, SCAMP1, SCAMP2, SCAP, SCARA3, SCARB2, SCD, SCD5, SCEL, SCFD1, SCG5, SCHIP1, SCMH1, SCML2, SCN11A, SCOC, SCPEP1, SCRN3, SCX, SCYL1, SDC1, SDC2,
SDC3, SDC4, SDF4, SDHAF4, SDHB, SDHC, SDHD, SDSL, SEC11C, SEC13, SEC14L1, SEC14L2, SEC22A, SEC24D, SEC61A1, SEC61B, SEC61G, SEC63, SECISBP2L, SEH1L, SEL1L3, SELENBP1, SEM1, SEMA3A, SEMA3B,
SEMA3E, SEMA3F, SEMA4D, SEMA4G, SEMA5B, SENP1, SENP2, SEPTIN4, SEPTIN8, SERBP1, SERF1A, SERGEF, SERHL, SERINC4, SERP1, SERPINB11, SERPINB5, SERPINE2, SERTAD2, SESN1, SET, SETD3, SETD6, SF1, SF3A1,
SF3A2, SF3A3, SF3B1, SF3B3, SF3B4, SF3B5, SF3B6, SFPQ, SFR1, SFRP1, SFRP2, SFRP4, SFT2D2, SFXN2, SFXN3, SFXN4, SGK1, SGK3, SGO1, SGPL1, SH2B1, SH3BGRL, SH3BGRL3, SH3BP4, SH3BP5,
SH3GL2, SH3GLB1, SH3GLB2, SH3RF1, SH3YL1, SHANK3, SHC1, SHC3, SHCBP1, SHISA2, SHISA5, SHKBP1, SHMT1, SHMT2, SHROOM1, SIAE, SIAH1, SIDT2, SIL1, SIM1, SIMC1, SIN3A, SIN3B, SINHCAF, SIPA1L2,
SIRAL1, SIRPA, SIRT3, SIRT7, SIVA1, SIX2, SIX5, SKA1, SKA2, SKAP2, SKIC8, SKP1, SKP2, SLBP, SLC10A3, SLC11A1, SLC12A2, SLC12A5, SLC12A6, SLC12A9, SLC14A2, SLC15A1, SLC15A2, SLC16A1, SLC16A2,
SLC17A6, SLC1A3, SLC20A2, SLC22A12, SLC22A23, SLC22A5, SLC23A2, SLC24A3, SLC25A14, SLC25A15, SLC25A19, SLC25A20, SLC25A26, SLC25A29, SLC25A30, SLC25A36, SLC25A4, SLC25A44, SLC25A46, SLC25A47, SLC25A5, SLC26A2, SLC26A4, SLC27A2, SLC27A4,
SLC29A1, SLC29A3, SLC2A1, SLC2A10, SLC2A3, SLC2A4, SLC2A5, SLC30A2, SLC30A4, SLC30A6, SLC30A7, SLC30A9, SLC31A1, SLC35A1, SLC35A2, SLC35A3, SLC35A4, SLC35A5, SLC35B2, SLC35B3, SLC35E1, SLC35F6, SLC37A3, SLC38A10, SLC38A2,
SLC38A4, SLC39A3, SLC39A7, SLC39A8, SLC3A2, SLC40A1, SLC44A2, SLC44A3, SLC46A1, SLC46A3, SLC48A1, SLC4A3, SLC50A1, SLC60A2, SLC66A2, SLC6A14, SLC6A15, SLC6A8, SLC71A1, SLC71A2, SLC75A1, SLC7A10, SLC7A3, SLC7A4, SLC9B2,
SLC9D1, SLCO1A2, SLCO5A1, SLF1, SLIRP, SLIT2, SLIT3, SLK, SLTM, SLU7, SMAD3, SMAD4, SMAD5, SMAP1, SMAP2, SMARCA1, SMARCA2, SMARCA4, SMARCA5, SMARCAD1, SMARCB1, SMARCD2, SMARCD3, SMARCE1, SMC2,
SMC3, SMC4, SMC5, SMC6, SMG5, SMIM11, SMIM12, SMIM14, SMIM19, SMIM7, SMNDC1, SMO, SMOC1, SMOC2, SMPD1, SMPD2, SMPD4, SMPDL3A, SMPDL3B, SMPX, SMS, SMU1, SMYD5, SNAP23, SNAP29,
SNAP47, SNAP91, SNAPC3, SNAPC5, SNAPIN, SNCA, SNCAIP, SNRK, SNRNP25, SNRNP27, SNRNP40, SNRNP48, SNRPA, SNRPA1, SNRPB, SNRPB2, SNRPC, SNRPD1, SNRPD2, SNRPD3, SNRPE, SNRPG, SNRPN, SNTB1, SNW1,
SNX1, SNX12, SNX14, SNX18, SNX19, SNX22, SNX3, SNX30, SNX5, SNX6, SOAT1, SOCS2, SOCS3, SOCS5, SOCS6, SOD2, SON, SORBS1, SORCS1, SORCS2, SORD, SORL1, SORT1, SOSTDC1, SOWAHA,
SOX10, SOX12, SOX13, SOX2, SOX21, SOX4, SOX9, SP1, SPA17, SPAG5, SPAG6, SPARC, SPARCL1, SPAST, SPATA13, SPATS2L, SPC25, SPCS1, SPDL1, SPECC1, SPEF1, SPEG, SPG11, SPHK2, SPIDR,
SPINT2, SPIRE2, SPOCK1, SPOCK2, SPON1, SPON2, SPP1, SPPL2A, SPPL2B, SPR, SPRY2, SPRYD3, SPRYD4, SPRYD7, SPSB1, SPSB4, SPTAN1, SPTB, SPTBN1, SPTBN2, SPTLC1, SPTSSA, SPTSSB, SQLE, SRD5A3,
SREBF1, SREBF2, SREK1IP1, SRGAP3, SRI, SRM, SRP54, SRP9, SRPK2, SRPRB, SRRM1, SRSF1, SRSF10, SRSF2, SRSF3, SRSF7, SRSF9, SRXN1, SS18, SSB, SSBP1, SSBP4, SSNA1, SSPN, SSR1,
SSR2, SSRP1, SSU72, SSX2IP, ST13, ST3GAL5, ST6GAL1, ST7, ST8SIA2, STAG1, STAG2, STAM, STAP2, STARD10, STARD13, STARD3NL, STARD4, STARD5, STARD8, STAT6, STAU2, STC2, STEAP1, STEEP1, STIM1,
STING1, STK10, STK11, STK11IP, STK24, STK26, STK3, STK39, STK40, STMN1, STMN2, STOM, STOML2, STRAP, STRN4, STT3A, STUB1, STX17, STX18, STX1A, STX3, STX4, STX5, STX6, STX7,
STX8, STXBP2, STXBP3, STXBP6, SUCLG1, SUGT1, SULF2, SULT1B1, SUMF1, SUMO1, SUMO2, SUMO3, SUN1, SUN2, SUPT4H1, SUPT6H, SUPV3L1, SURF2, SURF4, SUSD4, SUV39H1, SUV39H2, SUZ12, SVIL, SYCE2,
SYNC, SYNCRIP, SYNE4, SYNGR1, SYNGR2, SYNJ2, SYNJ2BP, SYNPO, SYNRG, SYPL1, SYS1, SYT11, SYT4, SYT9, TAB2, TAC1, TACC2, TACC3, TACR3, TADA1, TAF10, TAF12, TAF13, TAF1D, TAF6,
TAF7, TAF9, TAFAZZIN, TAMM41, TANC1, TAOK3, TAPBPL, TARBP2, TARDBP, TARS1, TARS2, TAX1BP1, TBC1D10B, TBC1D23, TBCA, TBCB, TBCE, TBCEL, TBK1, TBL1X, TBL3, TBP, TBPL1, TBX3, TBX6,
TCEA1, TCEAL8, TCEAL9, TCERG1, TCF25, TCF4, TCF7L1, TCF7L2, TCFL5, TCIM, TCP1, TCTA, TCTN2, TCTN3, TDG, TDP2, TDRD7, TDRP, TEC, TECPR1, TECR, TECTA, TECTB, TEF, TEKT1,
TEKT2, TENM2, TENM4, TERF1, TERF2, TES, TESC, TESMIN, TEX10, TEX9, TFAM, TFAP2C, TFAP4, TFB1M, TFCP2, TFDP1, TFIP11, TFRC, TGFA, TGFB2, TGFB3, TGFBI, TGFBR2, TGIF1, TGM2,
TGS1, THAP11, THAP7, THBS1, THBS3, THOC1, THOC2, THOC3, THOC6, THOC7, THRA, THYN1, TIA1, TIFA, TIMCC, TIMELESS, TIMM10, TIMM10B, TIMM13, TIMM17A, TIMM17B, TIMM22, TIMM23, TIMM44, TIMM50,
TIMM8B, TIMM9, TIMP1, TIMP2, TIMP3, TINF2, TIPARP, TIPE1, TIPIN, TIPRL, TIRAP, TJAP1, TJP1, TJP2, TJP3, TK1, TKT, TLCD2, TLE1, TLE2, TLE3, TLK2, TLN1, TLR3, TM2D1,
TM2D3, TM4SF1, TM6SF1, TM7SF2, TM7SF3, TM9SF2, TMA16, TMA7, TMBIM1, TMBIM4, TMC4, TMC6, TMCC2, TMED1, TMED10, TMED2, TMED5, TMED7, TMEFF1, TMEM106B, TMEM11, TMEM115, TMEM119, TMEM123, TMEM126A,
TMEM128, TMEM135, TMEM141, TMEM144, TMEM147, TMEM14C, TMEM160, TMEM161A, TMEM167A, TMEM168, TMEM170A, TMEM176A, TMEM176B, TMEM179B, TMEM181, TMEM183A, TMEM184A, TMEM191C, TMEM214, TMEM216, TMEM218, TMEM230, TMEM242, TMEM245, TMEM258,
TMEM33, TMEM38A, TMEM38B, TMEM40, TMEM41B, TMEM47, TMEM50B, TMEM51, TMEM54, TMEM60, TMEM70, TMEM87A, TMEM9, TMEM97, TMEM98, TMOD1, TMOD3, TMOD4, TMPO, TMPRSS2, TMPRSS3, TMPRSS5, TMSB10, TMT1A, TMUB2,
TNC, TNFAIP1, TNFAIP2, TNFAIP6, TNFAIP8, TNFRSF11A, TNFRSF19, TNFRSF21, TNIP2, TNK1, TNKS2, TNNI3, TNNT1, TNPO1, TNPO2, TNPO3, TNRC6A, TNRC6C, TOB1, TOB2, TOE1, TOM1L2, TOMM20, TOMM22, TOMM40,
TOMM5, TOMM6, TOMM7, TOMM70, TOP2A, TOP2B, TOP3B, TOPBP1, TOR1AIP1, TOR1B, TOR3A, TOR4A, TOX, TP53, TP53I13, TP53INP1, TP53INP2, TP53RK, TP63, TPBG, TPCN1, TPD52, TPI1, TPM1, TPM2,
TPM3, TPM4, TPMT, TPP1, TPP2, TPR, TPRKB, TPX2, TRA2A, TRADD, TRAF3, TRAF3IP2, TRAF5, TRAF7, TRAIP, TRAK1, TRAM1, TRAM1L1, TRAP1, TRAPPC1, TRAPPC10, TRAPPC2, TRAPPC4, TRAPPC5, TRIAP1,
TRIB2, TRIL, TRIM16, TRIM2, TRIM21, TRIM24, TRIM25, TRIM26, TRIM27, TRIM29, TRIM35, TRIM37, TRIM41, TRIM44, TRIM46, TRIM62, TRIM8, TRIO, TRIOBP, TRIP11, TRIP12, TRIP13, TRIP4, TRIR, TRMT10A,
TRMT10B, TRMT112, TRMT5, TRNT1, TRO, TRPC1, TRPC2, TRPM7, TRPS1, TSC1, TSC22D1, TSC22D4, TSEN15, TSEN34, TSHZ1, TSLIG1, TSLIG2, TSLP, TSN, TSPAN13, TSPAN2, TSPAN31, TSPAN4, TSPAN7, TSPAN8,
TSPAN9, TSPO, TSPYL1, TSR1, TSR2, TST, TTC1, TTC13, TTC14, TTC27, TTC39C, TTC4, TTC8, TTK, TTL, TTLL3, TTYH1, TUBA1C, TUBA3E, TUBA4A, TUBB, TUBB2A, TUBB2B, TUBB3, TUBB4A,
TUBB4B, TUBB6, TUBD1, TUBG1, TUBGCP4, TUFT1, TULP1, TULP3, TULP4, TUSC2, TUT7, TWF1, TWF2, TWIST2, TXLNG, TXN, TXNDC12, TXNDC16, TXNDC17, TXNDC5, TXNDC9, TXNIP, TXNL1, TXNL4A, TYMS,
TYW1, TYW5, UAP1, UBA2, UBAP2L, UBE2A, UBE2B, UBE2C, UBE2D1, UBE2D3, UBE2E2, UBE2E3, UBE2F, UBE2G2, UBE2H, UBE2I, UBE2J1, UBE2K, UBE2L3, UBE2M, UBE2N, UBE2S, UBE2T, UBE2V2, UBE4A,
UBFD1, UBL4A, UBL5, UBL7, UBLCP1, UBQLN1, UBQLN2, UBR1, UBR7, UBTF, UBXN10, UBXN6, UCHL3, UCHL5, UCK1, UCK2, UCKL1, UCN2, UEVLD, UFC1, UFD1, UFSP1, UFSP2, UGCG, UGDH,
UGP2, UGT8, UHMK1, UHRF1, ULK2, UMPS, UNC13B, UNC45A, UNC50, UNC5C, UNG, UPF2, UPF3B, UQCC1, UQCC2, UQCR10, UQCR11, UQCRB, UQCRC1, UQCRFS1, UQCRQ, USF1, USF2, USH1C, USP1,
USP10, USP14, USP15, USP19, USP2, USP3, USP36, USP39, USP45, USP53, USP7, UTP18, UTP3, UTP4, UTP6, UVRAG, UXT, VAMP1, VAMP2, VAMP3, VAMP8, VANGL1, VAPA, VASN, VAV3,
VBP1, VCAM1, VCAN, VCF1, VCL, VDAC1, VDAC3, VDR, VEGFC, VHL, VIM, VIPAS39, VIT, VMP1, VNN1, VPS25, VPS26A, VPS26C, VPS29, VPS33B, VPS35, VPS37A, VPS37B, VPS50, VPS52,
VPS72, VPS9D1, VRK1, VSTM2B, VSX2, VTA1, VWF, WARS1, WASF1, WASHC3, WASHC4, WASL, WBP1, WDHD1, WDPCP, WDR1, WDR12, WDR13, WDR20, WDR33, WDR36, WDR4, WDR43, WDR45, WDR5,
WDR55, WDR6, WDR75, WDR77, WDR81, WDR82, WDSUB1, WDTC1, WEE1, WFDC2, WIPI1, WLS, WNK1, WNK2, WNT4, WNT5A, WNT7A, WNT7B, WRAP53, WRAP73, WSB1, WTAP, WWC1, WWC2, WWOX,
WWP1, WWTR1, XAB2, XBP1, XPA, XPC, XPNPEP1, XPO1, XPO5, XPOT, XPR1, XRCC2, XRCC4, XRN2, YAE1, YAF2, YAP1, YARS1, YBX1, YBX3, YEATS4, YIF1A, YIPF2, YIPF7, YME1L1,
YPEL1, YPEL3, YPEL5, YTHDC1, YTHDF1, YTHDF2, YWHAB, YWHAE, YWHAG, YWHAH, YWHAQ, YWHAZ, YY1, ZAP70, ZBED4, ZBTB14, ZBTB16, ZBTB20, ZBTB48, ZBTB7B, ZC3H11A, ZC3H8, ZCCHC10, ZCCHC14, ZCCHC18,
ZCCHC3, ZCCHC8, ZDHHC14, ZDHHC2, ZDHHC20, ZDHHC6, ZDHHC8, ZFAND2B, ZFAND3, ZFAND5, ZFHX3, ZFHX4, ZFP36L1, ZFP36L2, ZFP37, ZFPM1, ZFPM2, ZFTRAF1, ZFYVE26, ZFYVE27, ZHX1, ZIC1, ZKSCAN1, ZMYM1, ZMYM3,
ZMYM5, ZMYM6, ZMYND11, ZMYND19, ZMYND8, ZNF106, ZNF14, ZNF142, ZNF143, ZNF207, ZNF23, ZNF235, ZNF24, ZNF275, ZNF277, ZNF280C, ZNF280D, ZNF281, ZNF282, ZNF292, ZNF3, ZNF318, ZNF326, ZNF329, ZNF334,
ZNF35, ZNF358, ZNF394, ZNF467, ZNF503, ZNF519, ZNF521, ZNF559-ZNF177, ZNF616, ZNF644, ZNF672, ZNF706, ZNF707, ZNF740, ZNF764, ZNF821, ZNF830, ZNF878, ZNG1A, ZNHIT3, ZNRD2, ZNRF1, ZPR1, ZRANB2, ZSCAN12,
ZSCAN21, ZSWIM7, ZUP1, ZW10, ZWILCH, ZWINT, ZYX, ZZZ3
